# Otitis externa

Organism: Homo sapiens
Source: Human Phenotype Ontology gene annotations

Inflammation or infection of the external auditory canal (EAC), the auricle, or both.

Genes with this phenotype in their diseases (3):
- ADAM17 (ADAM metallopeptidase domain 17): inflammatory skin and bowel disease, neonatal, 1 (OMIM:614328, 2/2); Neonatal erythroderma-autoinflammation-inflammatory bowel disease syndrome (ORPHA:294023, frequent)
- MRTFA (myocardin related transcription factor A): immunodeficiency 66 (OMIM:618847, 1/1)
- SPINK5 (serine peptidase inhibitor Kazal type 5): Netherton syndrome (OMIM:256500, 7/9)

Identifier: HP:0410017
Synonyms: Swimmer's ear; Unusual susceptibility to otitis externa
Parent terms: is a Abnormal auditory canal morphology
